# Procainamide (Antiarrhythmic) Action Pathway

Organism: Mus musculus
Source: PathWhiz, Enrichment Map gene sets
Note: members projected from human orthologs

Genes (40):
- Abcc8 (ATP-binding cassette, sub-family C member 8)
- Abcc9 (ATP-binding cassette, sub-family C member 9)
- Adrb1 (adrenergic receptor, beta 1)
- Atp1a1 (ATPase, Na+/K+ transporting, alpha 1 polypeptide)
- Atp1a2 (ATPase, Na+/K+ transporting, alpha 2 polypeptide)
- Atp1a3 (ATPase, Na+/K+ transporting, alpha 3 polypeptide)
- Atp1b1 (ATPase, Na+/K+ transporting, beta 1 polypeptide)
- Atp1b2 (ATPase, Na+/K+ transporting, beta 2 polypeptide)
- Atp1b3 (ATPase, Na+/K+ transporting, beta 3 polypeptide)
- Atp2a2 (ATPase, Ca++ transporting, cardiac muscle, slow twitch 2)
- Cacna1c (calcium channel, voltage-dependent, L type, alpha 1C subunit)
- Cacna1g (calcium channel, voltage-dependent, T type, alpha 1G subunit)
- Cacna1h (calcium channel, voltage-dependent, T type, alpha 1H subunit)
- Cacna2d2 (calcium channel, voltage-dependent, alpha 2/delta subunit 2)
- Cacnb1 (calcium channel, voltage-dependent, beta 1 subunit)
- Chrm2 (cholinergic receptor, muscarinic 2, cardiac)
- Dlg1 (discs large MAGUK scaffold protein 1)
- Hcn4 (hyperpolarization-activated, cyclic nucleotide-gated K+ 4)
- Kcna5 (potassium voltage-gated channel, shaker-related subfamily, member 5)
- Kcnd3 (potassium voltage-gated channel, Shal-related family, member 3)
- Kcne1 (potassium voltage-gated channel, Isk-related subfamily, member 1)
- Kcne2 (potassium voltage-gated channel, Isk-related subfamily, gene 2)
- Kcnh2 (potassium voltage-gated channel, subfamily H (eag-related), member 2)
- Kcnj11 (potassium inwardly rectifying channel, subfamily J, member 11)
- Kcnj2 (potassium inwardly-rectifying channel, subfamily J, member 2)
- Kcnj3 (potassium inwardly-rectifying channel, subfamily J, member 3)
- Kcnj4 (potassium inwardly-rectifying channel, subfamily J, member 4)
- Kcnj5 (potassium inwardly-rectifying channel, subfamily J, member 5)
- Kcnj8 (potassium inwardly-rectifying channel, subfamily J, member 8)
- Kcnk1 (potassium channel, subfamily K, member 1)
- Kcnq1 (potassium voltage-gated channel, subfamily Q, member 1)
- Prkaca (protein kinase, cAMP dependent, catalytic, alpha)
- Prkar1a (protein kinase, cAMP dependent regulatory, type I, alpha)
- Ryr2 (ryanodine receptor 2, cardiac)
- Scn5a (sodium channel, voltage-gated, type V, alpha)
- Slc8a1 (solute carrier family 8 (sodium/calcium exchanger), member 1)
- Snta1 (syntrophin, acidic 1)
- Sntb1 (syntrophin, basic 1)
- Sntb2 (syntrophin, basic 2)
- Tpm2 (tropomyosin 2, beta)

Identifier: PW000377
